# 46,xx sex reversal 5

Organism: Homo sapiens
Source: GenCC gene-disease validity submissions

Genes (1):
- NR2F2 (nuclear receptor subfamily 2 group F member 2): definitive (autosomal dominant, G2P) PMID:24702954

Identifier: MONDO:0030049
